histone H3-K27 trimethylation (GO:0098532)
Homo sapiens, miEAA, GO Annotations indirect mature

microRNAs (72):
- hsa-miR-30d-5p
- hsa-miR-101-5p
- hsa-let-7c-5p
- hsa-miR-200a-3p
- hsa-miR-185-5p
- hsa-miR-211-5p
- hsa-miR-27a-3p
- hsa-miR-15a-5p
- hsa-miR-1260a
- hsa-miR-204-5p
- hsa-miR-3150b-3p
- hsa-miR-92b-3p
- hsa-miR-1256
- hsa-miR-16-5p
- hsa-miR-93-5p
- hsa-miR-4446-5p
- hsa-miR-320a-3p
- hsa-miR-26a-5p
- hsa-miR-150-5p
- hsa-miR-4646-3p
- hsa-miR-125a-3p
- hsa-miR-4784
- hsa-miR-193b-3p
- hsa-miR-217-5p
- hsa-miR-498-5p
- hsa-miR-25-3p
- hsa-miR-429
- hsa-miR-1260b
- hsa-miR-1236-3p
- hsa-let-7a-5p
- hsa-miR-3679-3p
- hsa-miR-199a-5p
- hsa-miR-98-5p
- hsa-miR-744-5p
- hsa-miR-195-5p
- hsa-miR-340-3p
- hsa-miR-6832-3p
- hsa-miR-2355-3p
- hsa-miR-17-5p
- hsa-let-7b-5p
- hsa-miR-320c
- hsa-miR-26b-5p
- hsa-miR-124-3p
- hsa-miR-623
- hsa-miR-329-5p
- hsa-miR-1224-3p
- hsa-miR-519d-3p
- hsa-let-7e-5p
- hsa-miR-20b-5p
- hsa-miR-5006-3p
- hsa-miR-6865-3p
- hsa-miR-155-5p
- hsa-miR-4755-5p
- hsa-miR-144-3p
- hsa-miR-708-5p
- hsa-miR-4464
- hsa-miR-615-3p
- hsa-miR-15b-5p
- hsa-miR-126-3p
- hsa-miR-20a-5p
- hsa-miR-532-3p
- hsa-miR-346
- hsa-miR-106b-5p
- hsa-miR-137-3p
- hsa-miR-484
- hsa-miR-138-5p
- hsa-miR-4748
- hsa-miR-130b-3p
- hsa-miR-200b-3p
- hsa-miR-214-3p
- hsa-miR-101-3p
- hsa-miR-766-3p
